Organism: Saccharomyces cerevisiae S288C
Source: Gene Ontology annotations
Aspect: biological process
Evidence codes: IMP mutant phenotype

Genes annotated directly (1):
- PHO86 (Pho86p): involved in, IMP PMID:10655492

Further genes annotated to more specific terms (4):
- PHO91 (Pho91p)
- PHO90
- PHO87
- AFT2 (Aft2p)

GO term: regulation of phosphate transport
Any process that modulates the frequency, rate or extent of phosphate transport. Phosphate transport is the directed movement of phosphate into, out of or within a cell, or between cells, by means of some agent such as a transporter or pore.
Identifier: GO:0010966
Parent terms: is a regulation of transport
Regulates: regulates phosphate ion transport
Child terms with annotated genes: regulation of phosphate transmembrane transport (4)
